Transcription factor: ZNF75A (zinc finger protein 75A)
Species: Homo sapiens
Database: ChEA3 tissue library, brain
Content: genes co-expressed with the factor in samples of this tissue

Co-expressed genes (300):
HES7, TMC5, ADCY9, CCNL1, FCGR2A, SCAND3, CSKMT, TAF1D, TMEM107, RABGGTB, WDR31, CHCHD2P7, C19orf48P, SNHG32, ARGFXP1, IL32, CTC1, S1PR3, ABCB5, RP11-1E11.2, GS1-388B5.3, CYP2D7, DBP, SAMD13, WDR74,
GABARAPL3, RP3-341D10.1, RP11-1006G14.5, ZNF877P, CSPG4P4Y, AC006328.1, AC012005.2, RP11-701H24.9, C19orf67, RP11-440J4.2, RFPL4AP3, MEMO1P4, GAPDHP38, BLTP3A, NDUFS7, AQP10, ADGRE3, MAGED4, CSPG4P3Y, RP11-262H14.5, RP11-478C6.1, RP5-837O21.2, AC011295.1, EEF1A1P6, SACK1A,
OSBPL10, AC010731.6, ARGFX, BHLHE23, RP11-1K3.1, IL33R, PAQR5, GFY, CDC5L, ZNF638, H2BC7, MBD3L2, COA5, RP11-140L24.4, PMS2P2, NOP56, SIAE, RP11-540D14.8, SLC25A20P1, FABP4, XXBAC-B562F10.12, TPTE2P2, OAZ3, BRAT1, RP11-147B8.1,
UBAP2, LONRF2P1, RASEF, RBMX, H4C8, ATP5MC3, CSF2RB, H4C1, SH2D3A, TRIM43, OR5BA1P, C16orf90, EIF4A2, TMEM238, RP11-488L18.4, FP325331.1, PMS2P7, SCUBE2, FAM201B, VENTXP3, EMCN, RP11-182E14.1, DUSP15, NPM1P14, BNIP5,
RP11-196G11.1, STBD1, STAG3L1, PPP4R1, SETP5, NRL, EMX2, FAM231B, PCDHB15, BANK1, H2BC26, HEATR5A, RBMXL3, GNG5P3, RP11-304C16.2, GNL3, RP11-20I23.3, HBEGF, RP4-559A3.7, ACOX1, RDH16, RP1-34B20.21, RIMBP3B, BROX, AP000435.3,
WNT8B, SUMO2P1, WDR48, HTR3A, ESM1, CTD-2006C1.13, EEF1A1P5, GIMAP3P, FBXL14, MBL2, RP11-17E4.1, F8A2, H3C7, AP002962.1, PCDHA2, AKR1B15, CYP2D6, H2BC8, ANO7L1, RP11-114H24.4, RP11-112L18.1, ERV3-1, TAS2R41, SAXO1, CROCCP4,
PTPRS, RP4-560B9.4, H3C6, TIGD1, NUGGC, OR7E89P, PARP15, C12orf57, CST9LP1, RBMY2TP, CYB5AP4, RANBP17, AC009541.1, H2BC6, CTD-3088G3.8, PCDHB8, H3C10, ENPP7P9, ZC3H11D, TNFSF13B, ANKRD26P1, RSRP1, TRO, TCF4, TRMT44,
FAM231D, CTD-2583A14.10, CTD-3162L10.5, SLC24A4, PPP1R3A, CHD9, CTNND1, MED15P8, ZNF518B, CTD-2555K7.3, RP11-934B9.3, CFAP69, RP11-298A10.1, ZMYM2, RP1-76C18.1, AKAP13, PUS7L, ZNF451, GCSAML, SOX4, STAG2, LRRC37A3, NLRP14, ELOBP4, ZNF644,
RP11-435I10.5, RP11-646I6.3, AC002429.5, TRAPPC3L, SLC31A2, DIPK2B, BMS1P1, SLC47A1, H4C15, MRPL42, NHSL1, PCDHA4, ARHGAP15, CCAR1, UBE2Q2P16, TRIM13, SCRN3, RP11-453N18.1, REV3L, OPHN1, RP11-203I2.2, HINT3, H3C11, DENND4C, CCDC162P,
GADL1, AC004951.5, CTD-2554C21.2, AC108059.4, TRGV5, CYSLTR1, VN1R8P, CH17-270A2.2, ZNF891, HTN1, PPEF2, RPSAP26, FGF16, LCLAT1, TECRL, PHC3, N4BP2L2, SHISA9, RP11-241F15.10, ADAMTS16, CSNK1A1, ARID1B, CDHR5, H4C2, ANKRD36C,
BPIFB4, DAW1, TMEM182, BTN3A2, KLF12, HS3ST6, RHOF, DNM1P51, ANKRD10, H4C5, MORC4, DAAM1, ZNF124, ASTN2, COG5, OR6R1P, FAM241A, FRK, AC003002.6, CSPG4P12, TMEM212, FGD4, FGF4, REXO1L1P, EPPIN,
CD93, TOB1, WASF2, LDHAL6CP, SFT2D2, CHMP1B2P, SALL3, SRSF6, LIPG, ICAM2, ERGIC2, KCNV2, CRB1, SCART1, ORC4, PPIP5K2, INTS6, RP11-490H24.5, FAM47E-STBD1, POTEC, C6orf62, TCF12, UBAP2L, GDAP2, MYOM3
